Organism: Homo sapiens
Source: Enrichr library Orphanet Augmented 2021
Set type: genes associated with a disease
Resource: http://www.orphadata.org/

Genes (101):
ARFGAP1 ARHGEF19 ATAD3A BOP1 C19orf48P CAD CAPN15 CCHCR1 CEP131 CHTF18 CNTROB COLGALT1 CPSF1 CTU2 DAZAP1 DDX11 DDX12P DDX54 DHX37 DUS3L DVL2 E2F4 EIF3B EML3 ENTR1
ESYT1 FAAP100 FANCG FASTKD4 FBF1 FBXL6 FHOD1 GANAB GAPDHS GCN1 GEMIN4 HGH1 HGS IFRD2 IMPDH2 INO80E IPO4 IRAK1 ITPR3 KLHL17 LMNB2 LRRC45 MCM7 MOGS MRM1
MSTO2P MTA2 MYBBP1A MYO19 NCAPD2 NCLN NDOR1 NOC2L NOL6 NOP2 NUP188 PES1 PHF19 PIEZO1 PKN3 PLEKHG4 POLD1 PPRC1 PRKCSH PRR22 PTBP1 RACK1 RECQL4 REEP4 RPL8
RPLP0 RPS2 RPUSD1 RRP9 RTEL1 SARS2 SLC1A5 SLC26A6 SLC4A2 SLC52A2 SLC9A5 SMPD4 TARBP2 TBL3 TELO2 THOC6 TOP1MT TRIM28 TRIM65 TRMT1 TRMT2A VARS1 WDR4 WDR46 XRCC3
ZNF598

Gene set: Spinocerebellar ataxia type 4 ORPHA:98765
